Organism: Homo sapiens
Source: ChEA3 tissue library, endocrine glands
Content: genes co-expressed with the factor in samples of this tissue

Co-expressed genes (300):
BLK, KLHL12, SETMAR, ADAM8, SEPTIN2, TRIM27, SMARCE1, CLUHP3, ADH5, SNAPC5, SNX24, CD96, RDH14, IRF2BP2, CD79A, PABIR1, TSGA10IP, HEATR4, LNX1, FAN1, TMEM191A, TMEM191B, LACTB2, ZNF514, ALMS1P1,
RP11-49G2.4, APH1A, TSSK6, RP11-20I20.1, LRRC71, ZNF613, API5, ARX, RP11-167N24.3, CALHM5, OR52N4, GDPD2, MYCN, BOLA2P2, ADO, IL17RB, AC108448.2, IFITM1, SSX5, CTD-2207O23.10, RP11-158C21.2, DDX19B, RNASE13, CTD-2302E22.1, PTGER4P2,
GYS1, PGM2, PSMD8P1, AC092106.1, RP11-748L13.7, IPPKP1, SP3P, RP11-748L13.2, SAGE4P, CCDC149, RP11-126O22.9, AC004980.8, RP11-423H2.1, CTD-2528L19.3, ANXA8, U66059.29, GABRB1, RP1-56K13.6, TWIST2, CCR12P, RP11-2C24.9, POTEB, PRSS59P, PARP9, OR1K1,
LLNLR-271C9.1, RP11-169K17.2, PRR25, TAP1, CH17-8C20.5, RP11-813P10.2, RPL35AP32, SNRPGP10, DCST1, RP11-777B9.4, SPCS2P1, DYNLT4, TMEM270, CBX1P1, RPL37P1, RP11-380G5.3, MATN4, IL3RA, MTND4P5, DQX1, FABP5P1, OR7E104P, RP4-603I14.3, RP11-432F4.2, DRD5,
TMEM260, RP11-368J22.2, GSDMD, NBPF15, RP11-365H23.1, RPL12P15, FADD, RP11-550C4.4, RP4-654H19.2, AC138517.6, FNBP1L, CBX1P3, CDC7, RP11-453D16.2, RP11-83M16.1, CTD-3107M8.1, OR5F1, MTND1P27, TEDDM2P, CNGA4, RP11-404P21.8, AC133141.1, MIX23P1, CIR1P1, RPS20P5,
CCDC102A, WASHC2FP, CTD-2515H24.1, OS9, SEMA5A, ANXA8L1, CLDN10, BTF3L4P4, KRTAP10-6, EIF4BP8, FCRL3, PPIAP27, AGGF1P8, CFL1P6, SAMM50, RCC1L, NLRX1, AC008810.1, AL135745.1, FAM169BP, RPL17P26, RP11-417J1.3, ADH5P4, DNAJC4, HNRNPA1P65,
SDC1, RP11-401N16.2, RP11-486O13.3, EIF2S3, SARS1, PFN4, OSTCP1, CYP2AB1P, ARF5, TXNDC2, AKR1B1P4, RPL17P25, RPS27AP2, NTSR1, CLPTM1L, RP11-403I13.9, WDR77, RPL37AP1, GS1-21A4.2, AC080125.1, NIFKP3, HENMT1, RNF2, AGK, EIF2B1,
RP11-8P13.1, PDSS1, GNPDA2, RGCC, MTND4P4, FAM241B, RXYLT1, MUCL1, PARP4, RPS18P6, RPSAP66, NR2F6, FAM157A, HLA-F, NRIP2, RPGR, GPR63, CGGBP1, CARD11, BOLA3P3, TRAC, RP11-553K23.2, SPDYE19P, VPS36, JAG2,
WDR33, EXOC3, EEF1D, EXO5, SYT3, SELENON, SYCE2, RP4-725G10.3, ASCL2, VWDE, RHBDF1P1, UBA5, SQOR, DNASE1L1, RP1-140K8.2, CCR5, EOLA1, NOP14, IFT70A, TTC41P, CLK2, ARHGEF2, ANKS6, BTN3A3, RPL9P18,
RAB23, AC010980.2, ZNF740, L3MBTL3, RHOBTB2, RPL10A, EPHB6, CEP164P1, RP11-269M20.1, SASH3, RAD23BP1, RPS3AP43, YAP1, RRM2B, NUMA1, RP11-752P2.2, RPL30, RPL36AP29, ANKRD65, CCDC82, PSME3IP1, ANKRD18EP, SMARCD2, SH3BP1, TM7SF3,
BTN3A1, NUBP1, AC004129.9, PIP4K2B, AC007326.1, CTB-31N19.4, MMADHC, BET1L, RP11-342F17.2, CAPN11, PPP1R9B, BEAN1, TTLL2, TARBP1, FTCDNL1, PDXDC1, LMO7, RP11-379B18.1, MDC1, RP11-172F4.2, RTN4IP1, NT5C2, GALNT11, RGS5, FGF11,
JPH4, RBM5, RPL7AP3, HNRNPA3P7, SRD5A2, RP11-510M2.7, RP11-520H14.1, HNRNPU, HK2, RP11-629F19.1, SUN2, TLR5, RP11-353N4.5, VDAC1P4, AC241585.1, ASB10, RASA3, RP11-21G15.1, PTMA, RP11-298C3.2, HDAC7, ALG10B, RNF25, PPIAP23, RPL37AP8

Transcription factor: RFX5 (regulatory factor X5)
